GO term: riboflavin reductase (NADPH) activity
Species: Drosophila melanogaster
Database: Gene Ontology annotations
Description: Catalysis of the reaction: reduced riboflavin + NADP+ = riboflavin + NADPH + 2 H+.
Identifier: GO:0042602
Synonyms: NADPH-riboflavin oxidoreductase activity
Parent terms: is a riboflavin reductase [NAD(P)H] activity
Aspect: molecular function
Evidence codes: IBA biological aspect of ancestor; ISS sequence or structural similarity

Genes annotated directly (1):
- CG9471 (uncharacterized protein): enables, ISS; IBA
